GO term: interleukin-12 receptor complex
Species: Canis lupus familiaris
Database: Gene Ontology annotations
Description: A protein complex that binds interleukin-12 and that consists of, at a minimum, a dimeric interleukin and its two receptor subunits as well as optional additional kinase subunits.
Identifier: GO:0042022
Synonyms: IL-12 receptor complex
Parent terms: is a plasma membrane signaling receptor complex
Aspect: cellular component
Evidence codes: IEA electronic annotation

Genes annotated directly (1):
- IL12RB1 (interleukin 12 receptor subunit beta 1): part of, IEA
